# Nuclear body

Organism: Homo sapiens
Source: Enrichr library Jensen COMPARTMENTS
Set type: proteins located in a subcellular compartment
Resource: http://compartments.jensenlab.org/

Genes (348):
ABITRAM, ACIN1, AFF2, AGGF1, AIRE, AKAP17A, AKAP8L, ALKBH5, ALYREF, ANGEL2, ANKRD2, ANKS1B, APBB1, APEX1, ARIH1, ARL6IP4, ATOH8, ATPAF2, ATR, ATRX, ATXN2L, BASP1, BCLAF1, BLM, BMAL1,
CASC3, CBLL1, CBX4, CBY1, CCNL1, CCNL2, CDC5L, CDK12, CDK13, CDK2, CDK9, CHEK2, CHFR, CHTOP, CIART, CIITA, CIRSR, CLK2, CLK3, COIL, COP1, CPSF6, CREB3, CREBBP, CREBRF,
CRNKL1, CSNK1A1, CSTF2, CTR9, CWC22, CXXC1, DAPK3, DAXX, DDX1, DDX20, DDX39B, DDX3X, DDX42, DDX46, DGKQ, DKC1, DUSP11, DYRK1A, EAF1, EAF2, EFTUD2, EIF3E, EIF4A3, EIF4ENIF1, ELF4,
ELL, EP400, EPAS1, FAM76B, FBL, FMR1, FRG1, FTO, FYTTD1, GAR1, GATAD2A, GATAD2B, GEMIN2, GEMIN4, GEMIN5, GEMIN6, GEMIN7, GEMIN8, GFI1, GLI2, GLI3, GLIS2, GPATCH2, HIF1A, HIF3A,
HINFP, HIPK1, HIPK2, HIPK3, HIRA, HNRNPM, HR, HSF1, HSPB7, ICE1, ICE2, IFI16, IKBKE, ISG20, KAT6A, KLHL20, KMT2E, LMNA, LRCH4, LSG1, LSM10, LUC7L2, LUC7L3, MAGEA2, MAGEA2B,
MAGOH, MAML1, MAML2, MAML3, MAPK7, MAX, MBD1, MECOM, MEF2C, MEOX2, METTL3, MKNK2, MLIP, MORC3, MRE11, MSANTD1, MTDH, MTOR, N4BP1, NACC1, NACC2, NBN, NCOR2, NEK6, NFE2,
NHP2, NOC3L, NOLC1, NONO, NOP10, NOP58, NPAT, NR2C1, NRIP1, NSMCE2, NSRP1, NUDT21, NUGGC, NXF1, NXT1, OGG1, OIP5, PABPN1, PARK7, PATL1, PCGF2, PDX1, PHAX, PHF5A, PIAS1,
PIAS2, PIAS3, PIAS4, PIN1, PIP5K1A, PLCB1, PLRG1, PML, PNISR, PNN, POLDIP3, POU4F2, PPARGC1A, PPIG, PPIH, PPP1CC, PPP1R8, PQBP1, PRKACA, PRPF18, PRPF19, PRPF3, PRPF31, PRPF4, PRPF40A,
PRPF40B, PRPF6, PRPF8, PSKH1, PSME4, PSPC1, PTEN, PYHIN1, RAD51, RB1, RBM11, RBM14-RBM4, RBM15, RBM25, RBM27, RBM39, RBM4, RBM8A, RCHY1, RDM1, RFWD3, RGS14, RING1, RNF2, RNF34,
RNF4, RNF6, RNPS1, RPA1, RPA2, RPAIN, RREB1, RSRC1, SAP18, SARNP, SART1, SART3, SATB1, SCNM1, SENP2, SETD1A, SETD1B, SF3A2, SF3A3, SF3B1, SFPQ, SIRAL1, SIRT1, SKI, SKIL,
SLU7, SMC5, SMC6, SMN1, SMN2, SMNDC1, SNRNP70, SNRPC, SON, SP100, SP140, SP3, SPOP, SPRTN, SPTBN4, SQSTM1, SRP54, SRRM1, SRRM2, SRSF1, SRSF10, SRSF2, SRSF3, SRSF4, SRSF5,
SRSF6, SRY, SS18L1, SUMO1, SUMO2, SUMO3, TAF9, TCF7L2, TCIM, TDG, TDP2, TENM1, TENM2, TERT, TFIP11, TGS1, THAP1, THAP7, THOC1, THOC2, THOC3, THOC6, THOC7, THRAP3, TIMM50,
TOE1, TOLLIP, TOP3A, TOPBP1, TOPORS, TP53, TP53INP1, TP53INP2, TRIM16, TRIM22, TRIM27, TRIM69, TRIM8, TUT1, U2AF1, U2AF1L4, U2AF2, UBE2I, UBN1, UBOX5, USP7, USPL1, VIRMA, WAC, WBP11,
WBP4, WDFY3, WRAP53, WT1, WTAP, XPO1, YLPM1, YTHDC1, ZBTB1, ZBTB16, ZC3H13, ZC3H14, ZC3H8, ZCCHC12, ZFHX3, ZMIZ1, ZMYM2, ZNF451, ZNF473, ZNF496, ZNF638, ZNF830, ZPR1
